Curated gene-disease associations, Comparative Toxicogenomics Database
Organism: Homo sapiens

SEIZURES, BENIGN FAMILIAL INFANTILE, 5: SCN8A (OMIM 617080)
SEIZURES, BENIGN FAMILIAL NEONATAL, 1: KCNQ2 (OMIM 121200)
SEIZURES, BENIGN FAMILIAL NEONATAL, 2: KCNQ3 (OMIM 121201)
SEIZURES, CORTICAL BLINDNESS, AND MICROCEPHALY SYNDROME: DIAPH1 (OMIM 616632)
SHORT STATURE AND ADVANCED BONE AGE WITH OR WITHOUT EARLY-ONSET OSTEOARTHRITIS AND/OR OSTEOCHONDRITIS DISSECANS: ACAN (OMIM 165800)
SHORT syndrome: PIK3R1 (OMIM 269880)
SMOKING AS A QUANTITATIVE TRAIT LOCUS 3: CHRNA3 (OMIM 612052); CHRNA5 (OMIM 612052)
SODIUM SERUM LEVEL QUANTITATIVE TRAIT LOCUS 1: TRPV4 (OMIM 613508)
SPASTIC ATAXIA 4, AUTOSOMAL RECESSIVE: MTPAP (OMIM 613672)
SPASTIC ATAXIA 5, AUTOSOMAL RECESSIVE: AFG3L2 (OMIM 614487)
SPASTIC PARAPLEGIA 35, AUTOSOMAL RECESSIVE, WITH OR WITHOUT NEURODEGENERATION: FA2H (OMIM 612319)
SPASTIC PARAPLEGIA 43, AUTOSOMAL RECESSIVE: C19ORF12 (OMIM 615043)
SPASTIC PARAPLEGIA 45, AUTOSOMAL RECESSIVE: NT5C2 (OMIM 613162)
SPASTIC PARAPLEGIA 46, AUTOSOMAL RECESSIVE: GBA2 (OMIM 614409)
SPASTIC PARAPLEGIA 47, AUTOSOMAL RECESSIVE: AP4B1 (OMIM 614066)
SPASTIC PARAPLEGIA 48, AUTOSOMAL RECESSIVE: AP5Z1 (OMIM 613647)
SPASTIC PARAPLEGIA 51, AUTOSOMAL RECESSIVE: AP4E1 (OMIM 613744)
SPASTIC PARAPLEGIA 52, AUTOSOMAL RECESSIVE: AP4S1 (OMIM 614067)
SPASTIC PARAPLEGIA 53, AUTOSOMAL RECESSIVE: VPS37A (OMIM 614898)
SPASTIC PARAPLEGIA 54, AUTOSOMAL RECESSIVE: DDHD2 (OMIM 615033)
SPASTIC PARAPLEGIA 56, AUTOSOMAL RECESSIVE, WITH OR WITHOUT PSEUDOXANTHOMA ELASTICUM: CYP2U1 (OMIM 615030)
SPASTIC PARAPLEGIA 57, AUTOSOMAL RECESSIVE: TFG (OMIM 615658)
SPASTIC PARAPLEGIA 5A, AUTOSOMAL RECESSIVE: CYP7B1 (OMIM 270800)
SPASTIC PARAPLEGIA 61, AUTOSOMAL RECESSIVE: ARL6IP1 (OMIM 615685)
SPASTIC PARAPLEGIA 62, AUTOSOMAL RECESSIVE: ERLIN1 (OMIM 615681)
SPASTIC PARAPLEGIA 63, AUTOSOMAL RECESSIVE: AMPD2 (OMIM 615686)
SPASTIC PARAPLEGIA 64, AUTOSOMAL RECESSIVE: ENTPD1 (OMIM 615683)
SPASTIC PARAPLEGIA 72A, AUTOSOMAL DOMINANT: REEP2 (OMIM 615625)
SPASTIC PARAPLEGIA 73, AUTOSOMAL DOMINANT: CPT1C (OMIM 616282)
SPASTIC PARAPLEGIA 74, AUTOSOMAL RECESSIVE: IBA57 (OMIM 616451)
SPASTIC PARAPLEGIA 75, AUTOSOMAL RECESSIVE: MAG (OMIM 616680)
SPASTIC PARAPLEGIA 76, AUTOSOMAL RECESSIVE: CAPN1 (OMIM 616907)
SPASTIC PARAPLEGIA 77, AUTOSOMAL RECESSIVE: FARS2 (OMIM 617046)
SPASTIC PARAPLEGIA 78, AUTOSOMAL RECESSIVE: ATP13A2 (OMIM 617225)
SPASTIC PARAPLEGIA 79B, AUTOSOMAL RECESSIVE: UCHL1 (OMIM 615491)
SPASTIC PARAPLEGIA 9B, AUTOSOMAL RECESSIVE: ALDH18A1 (OMIM 616586)
SPECIFIC LANGUAGE IMPAIRMENT 5: TM4SF20 (OMIM 615432)
SPERMATOGENIC FAILURE 10: SEPTIN12 (OMIM 614822)
SPERMATOGENIC FAILURE 11: KLHL10 (OMIM 615081)
SPERMATOGENIC FAILURE 12: NANOS1 (OMIM 615413)
